Gene list: migraine
Species: Homo sapiens
Database: Enrichr library OMIM Expanded
Set type: genes associated with a disease
Resource: http://www.omim.org/downloads

Genes (93):
- AKAP13 (A-kinase anchoring protein 13)
- VIPR1 (vasoactive intestinal peptide receptor 1)
- ESR1 (estrogen receptor 1)
- CXCR2 (C-X-C motif chemokine receptor 2)
- TNF (tumor necrosis factor)
- GNAQ (G protein subunit alpha q)
- MGR12 (Migraine, with or without aura, susceptibility to, 12)
- CAV1 (caveolin 1)
- NFKB1 (nuclear factor kappa B subunit 1)
- TSHR (thyroid stimulating hormone receptor)
- JAK2 (Janus kinase 2)
- HMGA2 (high mobility group AT-hook 2)
- AHR (aryl hydrocarbon receptor)
- CSNK2A1 (casein kinase 2 alpha 1)
- MEN1 (menin 1)
- BUB1 (BUB1 mitotic checkpoint serine/threonine kinase)
- CSNK2A2 (casein kinase 2 alpha 2)
- CREBBP (CREB binding lysine acetyltransferase)
- TSHB (thyroid stimulating hormone subunit beta)
- PIK3R1 (phosphoinositide-3-kinase regulatory subunit 1)
- CDX2 (caudal type homeobox 2)
- JAK1 (Janus kinase 1)
- MGR2 (Migraine, familial typical, susceptibility to)
- MGR4 (Migraine, susceptibility to, 4)
- ADCY1 (adenylate cyclase 1)
- PTPRU (protein tyrosine phosphatase receptor type U)
- THRA (thyroid hormone receptor alpha)
- PRKACA (protein kinase cAMP-activated catalytic subunit alpha)
- NCOR2 (nuclear receptor corepressor 2)
- FOS (Fos proto-oncogene, AP-1 transcription factor subunit)
- PLAG1 (PLAG1 zinc finger)
- MGR1 (Migraine with aura, susceptibility to)
- DRD1 (dopamine receptor D1)
- EP300 (EP300 lysine acetyltransferase)
- POU2F1 (POU class 2 homeobox 1)
- CACNA1A (calcium voltage-gated channel subunit alpha1 A)
- LHCGR (luteinizing hormone/choriogonadotropin receptor)
- ADCY5 (adenylate cyclase 5)
- MGR8 (Migraine, susceptibility to, 8)
- GIPC1 (GIPC PDZ domain containing family member 1)
- NHERF1 (NHERF family PDZ scaffold protein 1)
- DRD2 (dopamine receptor D2)
- PTGIR (prostaglandin I2 receptor)
- CGA (glycoprotein hormones, alpha polypeptide)
- CCND1 (cyclin D1)
- STAT3 (signal transducer and activator of transcription 3)
- HNF1B (HNF1 homeobox B)
- PPP2CA (protein phosphatase 2 catalytic subunit alpha)
- PPARA (peroxisome proliferator activated receptor alpha)
- AXIN2 (axin 2)
- HSP90AA1 (heat shock protein 90 alpha family class A member 1)
- CTNNB1 (catenin beta 1)
- IQGAP1 (IQ motif containing GTPase activating protein 1)
- EGFR (epidermal growth factor receptor)
- AIP (AHR interacting HSP90 co-chaperone)
- SMAD1 (SMAD family member 1)
- IGF1R (insulin like growth factor 1 receptor)
- HNF1A (HNF1 homeobox A)
- MGR5 (Migraine with or without aura, susceptibility to, 5)
- ARNT (aryl hydrocarbon receptor nuclear translocator)
- TFAP2A (transcription factor AP-2 alpha)
- PTPN13 (protein tyrosine phosphatase non-receptor type 13)
- SCN1A (sodium voltage-gated channel alpha subunit 1)
- NR2F1 (nuclear receptor subfamily 2 group F member 1)
- CTBP1 (C-terminal binding protein 1)
- ETL4 (epilepsy, occipitotemporal lobe, and migraine with aura)
- MGR7 (Migraine with aura, susceptibility to, 7)
- CEBPA (CCAAT enhancer binding protein alpha)
- GNAI2 (G protein subunit alpha i2)
- ADRB2 (adrenoceptor beta 2)
- CREB1 (cAMP responsive element binding protein 1)
- MGR3 (Migraine, familial, with or without aura, susceptibility to)
- FUS (FUS DNA/RNA binding protein)
- ARHGEF4 (Rho guanine nucleotide exchange factor 4)
- PTK2 (protein tyrosine kinase 2)
- ADORA2A (adenosine A2a receptor)
- CRHR1 (corticotropin releasing hormone receptor 1)
- RELA (RELA proto-oncogene, NF-kB subunit)
- MGR6 (Migraine, several forms)
- GNAS (GNAS complex locus)
- KPNA2 (karyopherin subunit alpha 2)
- ADCY2 (adenylate cyclase 2)
- CDK1 (cyclin dependent kinase 1)
- PTPRK (protein tyrosine phosphatase receptor type K)
- HDAC2 (histone deacetylase 2)
- RGS18 (regulator of G protein signaling 18)
- OPRD1 (opioid receptor delta 1)
- EDNRA (endothelin receptor type A)
- APC (APC regulator of Wnt signaling pathway)
- CAV3 (caveolin 3)
- HNF4A (hepatocyte nuclear factor 4 alpha)
- GTF2B (general transcription factor IIB)
- LHB (luteinizing hormone subunit beta)
